Organism: Danio rerio
Source: Gene Ontology annotations
Aspect: molecular function
Evidence codes: IBA biological aspect of ancestor; IEA electronic annotation

Genes annotated directly (1):
- porb (P450 (cytochrome) oxidoreductase b): enables, IEA; IBA

GO term: NADPH-hemoprotein reductase activity
Catalysis of the reaction: NADPH + H+ + n oxidized hemoprotein = NADP+ + n reduced hemoprotein.
Identifier: GO:0003958
Synonyms: NADPH-ferrihemoprotein reductase activity; NADPH:cytochrome c reductase activity; NADPH:cytochrome P450 reductase activity
Parent terms: is a oxidoreductase activity, acting on NAD(P)H, heme protein as acceptor
